# Enlarged cisterna magna

Organism: Homo sapiens
Source: DisGeNET, all sources
Class: Finding

Score 0.1 to 0.3 (18):
- ACADVL (acyl-CoA dehydrogenase very long chain)
- CACNA1A (calcium voltage-gated channel subunit alpha1 A)
- DYRK1A (dual specificity tyrosine phosphorylation regulated kinase 1A)
- FLNB (filamin B)
- ITPR1 (inositol 1,4,5-trisphosphate receptor type 1)
- OPHN1 (oligophrenin 1)
- PMM2 (phosphomannomutase 2)
- ALDH18A1 (aldehyde dehydrogenase 18 family member A1)
- RAC1 (Rac family small GTPase 1)
- OFD1 (OFD1 centriole and centriolar satellite protein)
- COG1 (component of oligomeric golgi complex 1)
- KIAA0586 (KIAA0586)
- POMT1 (protein O-mannosyltransferase 1)
- POGZ (pogo transposable element derived with ZNF domain)
- PACS2 (phosphofurin acidic cluster sorting protein 2)
- ARID1B (AT-rich interaction domain 1B)
- NSD1 (nuclear receptor binding SET domain protein 1)
- CSPP1 (centrosome and spindle pole associated protein 1)

UMLS: C1853377
